Organism: Homo sapiens
Source: Enrichr library PFOCR Pathways 2023
Set type: genes read from a pathway figure of a published paper
Resource: https://pfocr.wikipathways.org/

Genes (69):
ADO, COMT, TAB2, CTRB2, CDC42, TCIRG1, GSTO1, TRY10, CTRB1, MMACHC, ABCC1, MTHFD1L, MAP2K6, AKT2, CALCR, RAC1, MAP2K1, DHFR, FHL2, MCOLN1, CTRC, CUBN, ENOPH1, CTSK, TRMT112,
SLC46A1, MMADHC, MMUT, PTK2, MTHFD2, MITF, MMAA, PIK3R2, TPMT, NNMT, MTOR, GCLM, CBS, SLC44A1, CDO1, TCN2, FOS, TFRC, CTH, AOX1, PRSS1, ATP6AP1, ABCD4, RELB, NFKBIA,
ADI1, MAK, MTAP, PAPSS2, MAP2K7, MAPK3, TRAF1, LYN, LMBRD1, CBL, TNFSF11, MTHFR, MRI1, DHFR2, SLC25A32, TRAF2, AMN, MTHFD1, PNPO

Gene set: PMC7581770 F2
Study: PMC7581770
